Gene set: woolly hair
Species: Homo sapiens
Database: Harmonizome dataset HPO Gene-Disease Associations
Link: http://compbio.charite.de/hpoweb/showterm?id=HP:0002224
Set type: phenotype
Association: gene-phenotype associations by mapping disease genes to disease phenotypes
Measurement: association by data aggregation

Genes (18):
APCDD1, ATP7A, DLX3, DSC2, DSG4, DSP, EFNB1, HRAS, JUP, KRT71, KRT74, LIPH, LPAR6, PKP1, RPL21, SKIC2, SKIC3, SNRPE
